induction of positive chemotaxis
Homo sapiens, miEAA, miRPathDB GO Biological process mature

microRNAs (2):
hsa-miR-200c-3p hsa-miR-203a-3p
